oral region ectoderm
Mus musculus, Alliance of Genome Resources curated wild-type expression

Identifier: EMAPA:16726
Parent terms: is a alimentary system ectoderm; part of oral region
Child terms with annotated genes: stomatodeum ectoderm (131); Rathke's pouch (130)
Aspect: anatomical structure

Genes expressed here (16):
- Bcl11b (B cell leukemia/lymphoma 11B): (TS15, immunohistochemistry) PMID:19251658
- Bmp4 (bone morphogenetic protein 4): (TS17, RNA in situ) PMID:12694205; (TS18, RNA in situ) PMID:12694205; 2 more
- Cdh1 (cadherin 1): (TS16, immunohistochemistry) PMID:21922637
- Dlx5 (distal-less homeobox 5): (TS12, RNA in situ) PMID:22186731
- Fgf8 (fibroblast growth factor 8): (TS12, RNA in situ) PMID:22186731; (TS15, RNA in situ) PMID:19732765
- Foxg1 (forkhead box G1): (TS12, RNA in situ) PMID:22186731
- Hesx1 (homeobox gene expressed in ES cells): (TS16, RNA in situ) PMID:15110720; (TS12, RNA in situ) PMID:8939602; 3 more
- Isl1 (ISL1 transcription factor, LIM/homeodomain): (TS17, immunohistochemistry) PMID:18351662
- Nkx2-3 (NK2 homeobox 3): (TS13, RNA in situ) PMID:12141427
- Nkx2-5 (NK2 homeobox 5): (TS14, RNA in situ) PMID:12141427
- Pitx2 (paired-like homeodomain transcription factor 2): (TS15, RNA in situ) PMID:10499586
- Shh (sonic hedgehog signaling molecule): (TS19, RNA in situ) PMID:28807898; (TS17, RNA in situ) PMID:28807898; 4 more
- Six3 (sine oculis-related homeobox 3): (TS12, RNA in situ) PMID:22186731
- Tbx3 (T-box 3): (TS15, RNA in situ) PMID:18534921
- Wnt6 (WNT family member 6): (TS22, RNA in situ) PMID:18351662; (TS20, RNA in situ) PMID:18351662
- Wnt7b (WNT family member 7B): (TS15, RNA in situ) PMID:10781055

Further genes annotated to more specific terms (123):
- Acvr1 (activin A receptor, type 1)
- Adamts9 (ADAM metallopeptidase with thrombospondin type 1 motif 9)
- Aff1 (AF4/FMR2 family, member 1)
- App (amyloid beta precursor protein)
- Atrx (ATRX, chromatin remodeler)
- Barx2 (BarH-like homeobox 2)
- Bmp7 (bone morphogenetic protein 7)
- Bmpr1a (bone morphogenetic protein receptor, type 1A)
- Calb1 (calbindin 1)
- Casp3 (caspase 3)
- Ccnd2 (cyclin D2)
- Ccne1 (cyclin E1)
- Cdc45 (cell division cycle 45)
- Cdkn1a (cyclin dependent kinase inhibitor 1A)
- Cdkn1c (cyclin dependent kinase inhibitor 1C)
- Cga (glycoprotein hormones, alpha subunit)
- Col2a1 (collagen, type II, alpha 1)
- Crabp2 (cellular retinoic acid binding protein II)
- Cxcr4 (C-X-C motif chemokine receptor 4)
- Cyp11a1 (cytochrome P450, family 11, subfamily a, polypeptide 1)
- Dact1 (dishevelled-binding antagonist of beta-catenin 1)
- Dag1 (dystroglycan 1)
- Dtna (dystrobrevin alpha)
- Dusp6 (dual specificity phosphatase 6)
- Dync1i2 (dynein cytoplasmic 1 intermediate chain 2)
- Eda (ectodysplasin-A)
- En2 (engrailed 2)
- Esrp1 (epithelial splicing regulatory protein 1)
- Ess2 (ess-2 splicing factor)
- Eya1 (EYA transcriptional coactivator and phosphatase 1)
- Eya2 (EYA transcriptional coactivator and phosphatase 2)
- Fgfr2 (fibroblast growth factor receptor 2)
- Fn1 (fibronectin 1)
- Foxc2 (forkhead box C2)
- Foxe1 (forkhead box E1)
- Fut4 (fucosyltransferase 4)
- Fzd5 (frizzled class receptor 5)
- Fzd6 (frizzled class receptor 6)
- Gap43 (growth associated protein 43)
- Gli1 (GLI-Kruppel family member GLI1)
- Gli2 (GLI-Kruppel family member GLI2)
- Gli3 (GLI-Kruppel family member GLI3)
- Gnao1 (guanine nucleotide binding protein, alpha O)
- Gpc4 (glypican 4)
- Gpha2 (glycoprotein hormone alpha 2)
- Gpr50 (G-protein-coupled receptor 50)
- Gtf2ird1 (general transcription factor II I repeat domain-containing 1)
- Hdac3 (histone deacetylase 3)
- Hdac8 (histone deacetylase 8)
- Hes1 (hes family bHLH transcription factor 1)
- Hmga1 (high mobility group AT-hook 1)
- Hs6st1 (heparan sulfate 6-O-sulfotransferase 1)
- Hs6st2 (heparan sulfate 6-O-sulfotransferase 2)
- Id1 (inhibitor of DNA binding 1, HLH protein)
- Id2 (inhibitor of DNA binding 2)
- Id3 (inhibitor of DNA binding 3)
- Igf2 (insulin-like growth factor 2)
- Igfbp5 (insulin-like growth factor binding protein 5)
- Jag1 (jagged 1)
- Kirrel3 (kirre like nephrin family adhesion molecule 3)
- Lama1 (laminin, alpha 1)
- Lamb1 (laminin B1)
- Lef1 (lymphoid enhancer binding factor 1)
- Lhx3 (LIM homeobox protein 3)
- Lhx4 (LIM homeobox protein 4)
- Lmo4 (LIM domain only 4)
- Magel2 (MAGE family member L2)
- Map3k5 (mitogen-activated protein kinase kinase kinase 5)
- Mdk (midkine)
- Meg3 (maternally expressed 3)
- Mir205hg (Mir205 host gene)
- Mki67 (antigen identified by monoclonal antibody Ki 67)
- Mmaa (methylmalonic aciduria (cobalamin deficiency) type A)
- Mmab (methylmalonic aciduria (cobalamin deficiency) cblB type homolog (human))
- Mmp9 (matrix metallopeptidase 9)
- Mmut (methylmalonyl-Coenzyme A mutase)
- Msx1 (msh homeobox 1)
- Necab2 (N-terminal EF-hand calcium binding protein 2)
- Nedd9 (neural precursor cell expressed, developmentally down-regulated gene 9)
- Nnat (neuronatin)
- Notch2 (notch 2)
- Otx2 (orthodenticle homeobox 2)
- Pax6 (paired box 6)
- Pclaf (PCNA clamp associated factor)
- Pdgfa (platelet derived growth factor, alpha)
- Pitx1 (paired-like homeodomain transcription factor 1)
- Pknox2 (Pbx/knotted 1 homeobox 2)
- Plag1 (pleiomorphic adenoma gene 1)
- Plagl1 (pleiomorphic adenoma gene-like 1)
- Plagl2 (pleiomorphic adenoma gene-like 2)
- Pou3f4 (POU domain, class 3, transcription factor 4)
- Prkce (protein kinase C, epsilon)
- Prop1 (paired like homeodomain factor 1)
- Ptch1 (patched 1)
- Ptprm (protein tyrosine phosphatase receptor type M)
- Rai1 (retinoic acid induced 1)
- Rara (retinoic acid receptor, alpha)
- Rarb (retinoic acid receptor, beta)
- Rb1 (RB transcriptional corepressor 1)
- Rbp1 (retinol binding protein 1, cellular)
- Rdh1 (retinol dehydrogenase 1 (all trans))
- Rdh5 (retinol dehydrogenase 5)
- Rflnb (refilin B)
- Rspo4 (R-spondin 4)
- Rybp (RING1 and YY1 binding protein)
- Scube3 (signal peptide, CUB domain, EGF-like 3)
- Six1 (sine oculis-related homeobox 1)
- Six2 (sine oculis-related homeobox 2)
- Six6 (sine oculis-related homeobox 6)
- Smad1 (SMAD family member 1)
- Sned1 (sushi, nidogen and EGF-like domains 1)
- Sox2 (SRY (sex determining region Y)-box 2)
- Sp4 (trans-acting transcription factor 4)
- Spry4 (sprouty RTK signaling antagonist 4)
- Tacc1 (transforming, acidic coiled-coil containing protein 1)
- Tead3 (TEA domain family member 3)
- Tle1 (transducin-like enhancer of split 1)
- Vgll2 (vestigial like family member 2)
- Wnt11 (WNT family member 11)
- Wnt16 (WNT family member 16)
- Wnt5a (WNT family member 5A)
- Zeb1 (zinc finger E-box binding homeobox 1)
- Zfp24 (zinc finger protein 24)
